# chromatin reprogramming in the zygote (GO:0044725)

Organism: Homo sapiens
Source: miEAA, GO Annotations indirect mature

microRNAs (2):
hsa-miR-671-5p, hsa-miR-99a-5p
